# MMV030084

Organism: Homo sapiens
Source: Probes & Drugs

Targets (34):
- ACVR1 (activin A receptor type 1): inhibitor; biochemical pActivity 5.88
- ACVR1B (activin A receptor type 1B): inhibitor; biochemical pActivity 7.26
- ACVR2B (activin A receptor type 2B): inhibitor; biochemical pActivity 6.41
- BCR (BCR activator of RhoGEF and GTPase): inhibitor; biochemical pActivity 6.08
- BMPR1B (bone morphogenetic protein receptor type 1B): inhibitor; biochemical pActivity 6.31
- BRAF (B-Raf proto-oncogene, serine/threonine kinase): inhibitor; biochemical pActivity 5.88
- BUB1 (BUB1 mitotic checkpoint serine/threonine kinase): inhibitor; biochemical pActivity 6.16
- CIT (citron rho-interacting serine/threonine kinase): inhibitor; biochemical pActivity 6.48
- CSNK1A1 (casein kinase 1 alpha 1): inhibitor; biochemical pActivity 6.25
- CSNK1D (casein kinase 1 delta): inhibitor; biochemical pActivity 7.03
- CSNK1E (casein kinase 1 epsilon): inhibitor; biochemical pActivity 6.7
- EPHA1 (EPH receptor A1): inhibitor; biochemical pActivity 6.68
- FRK (fyn related Src family tyrosine kinase): inhibitor; biochemical pActivity 7.08
- FYN (FYN proto-oncogene, Src family tyrosine kinase): inhibitor; biochemical pActivity 6.14
- MAPK14 (mitogen-activated protein kinase 14): inhibitor; biochemical pActivity 6.93
- MAPK9 (mitogen-activated protein kinase 9): inhibitor; biochemical pActivity 5.7
- MAPKAPK2 (MAPK activated protein kinase 2): inhibitor; biochemical pActivity 6.31
- NLK (nemo like kinase): inhibitor
- PKN3 (protein kinase N3): inhibitor; biochemical pActivity 8.66
- PRKCI (protein kinase C iota): inhibitor; biochemical pActivity 6.62
- PRKD2 (protein kinase D2): inhibitor; biochemical pActivity 5.93
- PRKG1 (protein kinase cGMP-dependent 1): biochemical pActivity 6.96
- PTK6 (protein tyrosine kinase 6): inhibitor; biochemical pActivity 6.95
- RET (ret proto-oncogene): inhibitor; biochemical pActivity 8.0
- RIPK2 (receptor interacting serine/threonine kinase 2): inhibitor; biochemical pActivity 8.29
- RIPK3 (receptor interacting serine/threonine kinase 3): inhibitor; biochemical pActivity 7.33
- RPS6KB1 (ribosomal protein S6 kinase B1): inhibitor; biochemical pActivity 5.92
- SIK2 (salt inducible kinase 2): inhibitor; biochemical pActivity 6.06
- SIK3 (SIK family kinase 3): inhibitor; biochemical pActivity 6.16
- SLK (STE20 like kinase): inhibitor; biochemical pActivity 6.65
- STK10 (serine/threonine kinase 10): inhibitor; biochemical pActivity 6.18
- TGFBR1 (transforming growth factor beta receptor 1): inhibitor; biochemical pActivity 7.37
- TGFBR2 (transforming growth factor beta receptor 2): inhibitor; biochemical pActivity 7.81
- TNIK (TRAF2 and NCK interacting kinase): inhibitor; biochemical pActivity 5.85
